Compound: BENZYL CARBAMIMIDOTHIOATE
Species: Homo sapiens
Database: Probes & Drugs

Targets (4):
- IDO1 (indoleamine 2,3-dioxygenase 1): biochemical pActivity 4.21
- NOS1 (nitric oxide synthase 1): biochemical pActivity 4.85; cellular pActivity 6.2
- NOS2 (nitric oxide synthase 2): cellular pActivity 5.25
- NOS3 (nitric oxide synthase 3): cellular pActivity 4.64
